microRNA set: COIL
Species: Homo sapiens
Database: miEAA, miRTarBase mature

microRNAs (52):
hsa-let-7a-5p hsa-let-7b-5p hsa-let-7c-5p hsa-let-7d-5p hsa-let-7e-5p hsa-let-7f-5p hsa-let-7g-5p hsa-let-7i-5p hsa-miR-1-3p hsa-miR-106a-5p hsa-miR-106b-5p hsa-miR-1229-3p hsa-miR-1250-3p hsa-miR-1252-3p hsa-miR-125a-5p hsa-miR-1272 hsa-miR-1285-3p hsa-miR-153-5p hsa-miR-15b-5p hsa-miR-17-5p hsa-miR-202-3p hsa-miR-202-5p hsa-miR-20a-5p hsa-miR-20b-5p hsa-miR-222-3p
hsa-miR-337-3p hsa-miR-3609 hsa-miR-3613-3p hsa-miR-3646 hsa-miR-3685 hsa-miR-376a-2-5p hsa-miR-384 hsa-miR-3927-3p hsa-miR-4445-5p hsa-miR-4458 hsa-miR-4500 hsa-miR-4668-3p hsa-miR-4699-5p hsa-miR-4796-3p hsa-miR-495-3p hsa-miR-519d-3p hsa-miR-526b-3p hsa-miR-545-5p hsa-miR-548ah-5p hsa-miR-548c-3p hsa-miR-5688 hsa-miR-616-3p hsa-miR-6831-5p hsa-miR-7-1-3p hsa-miR-7-2-3p
hsa-miR-93-5p hsa-miR-98-5p
